# negative regulation of collagen biosynthetic process

Organism: Macaca mulatta
Source: Gene Ontology annotations
Aspect: biological process
Evidence codes: IEA electronic annotation

Any process that stops, prevents, or reduces the frequency, rate or extent of the chemical reactions and pathways resulting in the formation of collagen, any of a group of fibrous proteins of very high tensile strength that form the main component of connective tissue in animals.

Genes annotated directly (2):
- EMILIN1 (elastin microfibril interfacer 1): involved in, IEA
- IL6 (interleukin 6): involved in, IEA

Identifier: GO:0032966
Synonyms: negative regulation of collagen anabolism; negative regulation of collagen biosynthesis; negative regulation of collagen formation; negative regulation of collagen synthesis
Parent terms: is a negative regulation of biosynthetic process; is a negative regulation of collagen metabolic process; is a regulation of collagen biosynthetic process
Regulates: negatively regulates collagen biosynthetic process
